Organism: Rattus norvegicus
Source: Rat Genome Database disease ontology annotations
Evidence codes: ISO sequence orthology

Genes annotated directly (2):
- A4galt (alpha 1,4-galactosyltransferase): ISO from OMIM; ISO from ClinVar PMID:25741868
- B3galnt1 (beta-1,3-N-acetylgalactosaminyltransferase 1 (globoside blood group)): ISO from OMIM

Disease: NOR POLYAGGLUTINATION SYNDROME
This is a hematopoietic system disease condition that is characterized by polyagglutination in vitro when exposed to almost all ABO compatible normal sera, but not to cord sera. The trait is transmitted in an autosomal dominant pattern of inheritance and agglutination with control human serum samples could be enhanced when the NOR red blood cells (the agglutinating erythrocytes) were treated with proteolytic enzymes. The anti-NOR antibody has been determined to be IgM.
Identifier: DOID:9005651
Parent terms: is a polyagglutination
